Organism: Homo sapiens
Source: Gene Ontology annotations
Aspect: biological process
Evidence codes: IDA direct assay; IEA electronic annotation; ISS sequence or structural similarity

Genes annotated directly (5):
- ACE (angiotensin I converting enzyme): involved in, ISS
- PDGFA (platelet derived growth factor subunit A): involved in, IDA PMID:9409235
- PLAU (plasminogen activator, urokinase): involved in, IDA PMID:8837777
- SORL1 (sortilin related receptor 1): involved in, IDA PMID:14764453
- TACR1 (tachykinin receptor 1): involved in, IEA

Further genes annotated to more specific terms (77):
MAP3K7, MIR221, MDK, LPAR1, SSH1, MIR362, MIR15A, MIR26A1, DOCK7, HAS2, DDR2, NFE2L2, DOCK4, PTPN1, MIR665, NRP1, ADAMTS1, PPARD, MIR499A, CRK, CCN4, MIR448, TERT, MIR218-1, PDGFRB,
ADIPOQ, TPM1, MIR1298, MIR21, XBP1, AIF1, MIR146A, MIR223, CORO1B, ITGA2, BMPR1A, MDM2, LRP1, MIR182, MEF2C, BMP4, MIR143, IGFBP3, SLIT2, S100A11, DOCK5, MYOCD, FGF9, MIR20A, MIR34A,
MIR135B, TRIB1, FOXO4, MIR638, PRKG1, IGF1, FAT1, NDRG4, PDGFB, PDGFD, MIR137, POSTN, PAK1, MIR503, MIR302C, MIRLET7B, ITGB3, GSTP1, NR4A3, MIR140, MIR214, IGFBP5, VTN, CCL5, MIR424,
SERPINE1, MIR451A

GO term: regulation of smooth muscle cell migration
Any process that modulates the frequency, rate or extent of smooth muscle cell migration.
Identifier: GO:0014910
Parent terms: is a regulation of cell migration
Regulates: regulates smooth muscle cell migration
Child terms with annotated genes: positive regulation of smooth muscle cell migration (44); negative regulation of smooth muscle cell migration (36); regulation of smooth muscle cell chemotaxis (8); regulation of vascular associated smooth muscle cell migration (50)
